# Chondrocalcinosis 2

Organism: Rattus norvegicus
Source: Rat Genome Database disease ontology annotations
Evidence codes: ISO sequence orthology

This disease is a common condition that usually results from deposition of crystals of calcium pyrophosphate dihydrate (CPPD) in articular hyaline and fibro-cartilage. CPPD crystal deposition may be asymptomatic or associated with characteristic acute attacks ('pseudogout') or chronic arthritis. It can be detected radiographically. Chondrocalcinosis occurs in 3 forms: a primary hereditary form (e.g., CCAL2); a form associated with metabolic disorders (e.g., hyperparathyroidism, hemochromatosis, and hypomagnesemia); and a sporadic form, which may in some cases represent the hereditary form.

Genes annotated directly (2):
- Ankh (ANKH inorganic pyrophosphate transport regulator): ISO from CTD; ISO from OMIM; ISO from ClinVar PMID:12297989
- Alpl (alkaline phosphatase, biomineralization associated): ISO from ClinVar PMID:24276437

Identifier: DOID:9006590
Synonyms: Calcium Gout; Calcium Pyrophosphate Arthropathy; calcium pyrophosphate dihydrate deposition disease; calcium pyrophosphate dihydrate deposition disease 2; CCAL2; CPPDD
Parent terms: is a chondrocalcinosis
